Organism: Caenorhabditis elegans
Source: Alliance of Genome Resources disease annotations
Evidence codes: IEA electronic annotation

Associated genes (5):
- dhs-5 (putative oxidoreductase dhs-5): implicated via orthology, IEA based on HSD17B3 (Hsa)
- stdh-1 (Putative steroid dehydrogenase 1): implicated via orthology, IEA based on HSD17B3 (Hsa), Hsd17b3 (Mmu)
- stdh-2 (Putative steroid dehydrogenase 2): implicated via orthology, IEA based on HSD17B3 (Hsa), Hsd17b3 (Mmu)
- stdh-3 (Putative steroid dehydrogenase 3): implicated via orthology, IEA based on HSD17B3 (Hsa), Hsd17b3 (Mmu)
- stdh-4 (Putative steroid dehydrogenase 4;Steroid dehydrogenase): implicated via orthology, IEA based on HSD17B3 (Hsa), Hsd17b3 (Mmu)

Further genes annotated to more specific terms (2):
- dhs-28 (Ketoreductase domain-containing protein)
- maoc-1 (MaoC-like domain-containing protein)

Disease: 17-beta hydroxysteroid dehydrogenase 3 deficiency
A pseudohermaphroditism characterized by undermasculinization in males including hypoplastic-to-normal internal genitalia with female external genitalia and the absence of a prostate, impaired testicular synthesis of testosterone resulting in insufficient formation of dihydrotestosterone during fetal development and resulting in pseudohermaphroditism in males that has material basis in homozygous or compound heterozygous mutation of the HSD17B3 gene on chromosome 9q22.
Identifier: DOID:0112248
Synonyms: 17-alpha ketosteroid reductase deficiency of testis; 17-beta-hydroxysteroid dehydrogenase deficiency; 17-Beta Hydroxysteroid Dehydrogenase III Deficiency; 17-Hydroxysteroid Dehydrogenase Deficiency; 17-ketoreductase deficiency; 17-ketosteroidreductase deficiency
Parent terms: is a autosomal recessive disease; is a gynecomastia; is a steroid inherited metabolic disorder; is a pseudohermaphroditism; is a 46, XY Disorders of Sex Development
Child terms with annotated genes: D-bifunctional protein deficiency (2)
